Structure: main olfactory bulb (part 1 of 8)
Species: Mus musculus
Database: Alliance of Genome Resources curated wild-type expression
Identifier: EMAPA:32809
Parent terms: part of olfactory lobe
Child terms with annotated genes: nucleus of lateral olfactory tract (15); main olfactory bulb subependymal zone (12); taenia tecta (13); main olfactory bulb layer (474)
Aspect: anatomical structure

Genes expressed here (3668):
- 1700128F08Rik: (TS27, RNA in situ) PMID:16033648
- 1810015C11Rik: (TS28, RNA in situ) PMID:16602821; (TS23, RNA in situ) PMID:16602821
- 2010015M23Rik: (TS27, RNA in situ) PMID:16033648
- 2410002F23Rik: (TS23, RNA in situ) PMID:16602821; (TS28, RNA in situ) PMID:16602821
- 4833439L19Rik: (TS28, RNA in situ) PMID:16602821
- 4921533I20Rik: (TS27, RNA in situ) PMID:16033648
- 4930507D05Rik: (TS28, RNA in situ) PMID:16602821; (TS23, RNA in situ) PMID:16602821
- 9130024F11Rik: (TS22, RNA in situ) PMID:14681479; (TS22, RNA in situ) PMID:17953485
- 9630010G10Rik: (TS28, RNA in situ) PMID:16602821
- A1cf: (TS27, RNA in situ) PMID:16033648
- A230006K03Rik (RIKEN cDNA A230006K03 gene): (TS28, RT-PCR) PMID:16404148
- A2m: (TS28, RNA in situ) PMID:16602821
- A330009N23Rik: (TS28, RNA in situ) PMID:16602821
- A330076H08Rik: (TS23, RNA in situ) PMID:16602821; (TS28, RNA in situ) PMID:16602821
- Aacs: (TS22, RNA in situ) PMID:14681479
- Aars1: (TS22, RNA in situ) PMID:14681479
- Aatf: (TS28, RNA in situ) PMID:16602821
- AB041806: (TS28, RNA in situ) PMID:16602821; (TS23, RNA in situ) PMID:16602821
- Abat: (TS22, RNA in situ) PMID:14681479
- Abca1: (TS22, RNA in situ) PMID:14681479
- Abca2: (TS28, RT-PCR) PMID:22860215; (TS26, RT-PCR) PMID:22860215
- Abcb1a: (TS28, RNA in situ) PMID:16602821; (TS28, RT-PCR); 1 more
- Abcb6: (TS28, RNA in situ) PMID:16602821; (TS23, RNA in situ) PMID:16602821
- Abcb7: (TS28, RNA in situ) PMID:16602821
- Abcb8 (ATP-binding cassette, sub-family B member 8): (TS28, RNA in situ) PMID:16602821
- Abcb9: (TS22, RNA in situ) PMID:14681479
- Abcc5: (TS22, RNA in situ) PMID:14681479
- Abcc9: (TS22, RNA in situ) PMID:14681479
- Abcd2: (TS22, RNA in situ) PMID:14681479
- Abcf2: (TS22, RNA in situ) PMID:14681479
- Abcg1: (TS28, RT-PCR); (TS22, RNA in situ) PMID:14681479
- Abcg4: (TS22, RNA in situ) PMID:14681479
- Abhd14a: (TS28, RT-PCR) PMID:14667578
- Abhd4: (TS28, RNA in situ) PMID:16602821; (TS23, RNA in situ) PMID:16602821
- Abhd5: (TS23, RNA in situ) PMID:16602821; (TS28, RNA in situ) PMID:16602821
- Abi1: (TS28, RNA in situ) PMID:10995551; (TS28, RT-PCR)
- Abi2: (TS24, RNA in situ) PMID:10995551; (TS28, RNA in situ) PMID:10995551
- Abi3bp: (TS26, RT-PCR) PMID:19302145; (TS24, RT-PCR) PMID:19302145; 6 more
- Abl2: (TS28, immunohistochemistry) PMID:9883720
- Ablim1: (TS23, RNA in situ) PMID:21194568; (TS26, RNA in situ) PMID:21194568
- Ablim2: (TS28, RNA in situ) PMID:17194709
- Ablim3: (TS28, RNA in situ) PMID:17194709
- Abr: (TS28, RNA in situ) PMID:16602821; (TS23, RNA in situ) PMID:16602821
- Abracl: (TS22, RNA in situ) PMID:14681479
- Acaa1a: (TS22, RNA in situ) PMID:14681479
- Acaa2: (TS22, RNA in situ) PMID:14681479
- Acaca: (TS22, RNA in situ) PMID:14681479
- Acad11: (TS23, RNA in situ) PMID:16602821; (TS28, RNA in situ) PMID:16602821
- Acad8: (TS22, RNA in situ) PMID:14681479
- Acad9: (TS22, RNA in situ) PMID:14681479
- Acadl: (TS22, RNA in situ) PMID:14681479
- Acadm: (TS28, RNA in situ) PMID:16602821; (TS23, RNA in situ) PMID:16602821; 1 more
- Acadsb: (TS22, RNA in situ) PMID:14681479
- Acat2: (TS22, RNA in situ) PMID:14681479
- Ace: (TS28, RT-PCR)
- Ace2: (TS28, western) PMID:32379417; (TS28, RT-PCR) PMID:32379417
- Ache: (TS22, RNA in situ) PMID:14681479; (TS28, RT-PCR)
- Acin1: (TS27, RNA in situ) PMID:16033648
- Ackr1: (TS22, RNA in situ) PMID:34321999; (TS23, RNA in situ) PMID:16602821; 1 more
- Ackr2: (TS28, RNA in situ) PMID:16602821; (TS23, RNA in situ) PMID:16602821
- Ackr3: (TS28, RNA in situ) PMID:16602821; (TS27, immunohistochemistry) PMID:20681075
- Ackr4: (TS28, RT-PCR); (TS28, RNA in situ) PMID:16602821; 1 more
- Acly: (TS22, RNA in situ) PMID:14681479
- Aco1: (TS22, RNA in situ) PMID:14681479
- Aco2: (TS22, RNA in situ) PMID:14681479; (TS28, RNA in situ) PMID:16602821
- Acot1: (TS22, RNA in situ) PMID:14681479
- Acot2: (TS22, RNA in situ) PMID:14681479
- Acot3: (TS22, RNA in situ) PMID:14681479
- Acot7: (TS28, RNA in situ) PMID:16602821; (TS22, RNA in situ) PMID:14681479
- Acox1: (TS22, RNA in situ) PMID:14681479
- Acp1: (TS22, RNA in situ) PMID:14681479; (TS28, RNA in situ) PMID:16602821; 1 more
- Acp2: (TS23, RNA in situ) PMID:16602821; (TS28, RNA in situ) PMID:16602821
- Acsbg1: (TS23, RNA in situ) PMID:16602821; (TS28, RNA in situ) PMID:16602821; 1 more
- Acsl1: (TS22, RNA in situ) PMID:14681479
- Acsl3: (TS22, RNA in situ) PMID:14681479
- Acsl4: (TS22, RNA in situ) PMID:14681479
- Acsl6: (TS22, RNA in situ) PMID:14681479
- Acss1: (TS22, RNA in situ) PMID:14681479
- Acss2: (TS22, RNA in situ) PMID:14681479
- Acta1: (TS28, RT-PCR)
- Actc1: (TS22, RNA in situ) PMID:14681479; (TS23, RNA in situ) PMID:16602821; 1 more
- Actg1: (TS28, RNA in situ) PMID:16602821
- Actl6a: (TS28, RNA in situ) PMID:16602821; (TS23, RNA in situ) PMID:16602821
- Actl6b: (TS22, RNA in situ) PMID:32857879
- Actr10: (TS22, RNA in situ) PMID:14681479
- Actr3b: (TS23, RNA in situ) PMID:21267068
- Acvr1 (activin A receptor, type 1): (TS23, RNA in situ) PMID:16602821; (TS28, RNA in situ) PMID:16602821
- Acvr1b: (TS23, RNA in situ) PMID:16602821; (TS28, RNA in situ) PMID:16602821
- Acvr1c: (TS28, RNA in situ) PMID:16602821
- Acvr2a: (TS28, RNA in situ) PMID:16602821
- Acvr2b: (TS28, RNA in situ) PMID:16602821; (TS23, RNA in situ) PMID:16602821
- Acvrl1: (TS28, RNA in situ) PMID:16602821; (TS23, RNA in situ) PMID:16602821; 1 more
- Ada: (TS28, RT-PCR)
- Adad1: (TS27, RNA in situ) PMID:16033648
- Adad2: (TS27, RNA in situ) PMID:16033648
- Adam11 (a disintegrin and metallopeptidase domain 11): (TS28, RNA in situ) PMID:16602821
- Adam2: (TS28, RT-PCR)
- Adam21 (a disintegrin and metallopeptidase domain 21): (TS28, RT-PCR)
- Adam23: (TS27, RT-PCR) PMID:24589776; (TS28, RT-PCR) PMID:24589776
- Adam5: (TS27, RNA in situ) PMID:16033648
- Adamts4 (ADAM metallopeptidase with thrombospondin type 1 motif 4): (TS25, RNA in situ) PMID:22819337; (TS28, RT-PCR)
- Adamts5: (TS22, RT-PCR) PMID:18799682; (TS28, RT-PCR)
- Adar: (TS27, RNA in situ) PMID:16033648; (TS28, RNA in situ) PMID:16602821; 2 more
- Adarb1 (adenosine deaminase, RNA-specific, B1): (TS28, RNA in situ) PMID:16602821; (TS23, RNA in situ) PMID:16602821
- Adarb2: (TS27, RNA in situ) PMID:16033648; (TS22, RNA in situ) PMID:14681479
- Adat1: (TS22, RNA in situ) PMID:14681479
- Adcy1: (TS22, RNA in situ) PMID:16615126; (TS22, RNA in situ) PMID:14681479; 2 more
- Adcy2: (TS28, RNA in situ) PMID:16602821; (TS22, RNA in situ) PMID:14681479
- Adcy3: (TS22, RNA in situ) PMID:14681479; (TS28, RT-PCR)
- Adcy4: (TS28, RT-PCR); (TS22, RNA in situ) PMID:14681479
- Adcy5: (TS22, RNA in situ) PMID:16615126; (TS22, RNA in situ) PMID:14681479; 1 more
- Adcy6: (TS23, RNA in situ) PMID:16602821; (TS22, RNA in situ) PMID:14681479; 1 more
- Adcy7: (TS28, RT-PCR); (TS22, RNA in situ) PMID:14681479
- Adcy8: (TS28, RNA in situ) PMID:15844169; (TS22, RNA in situ) PMID:16615126; 2 more
- Adcy9: (TS22, RNA in situ) PMID:14681479
- Adcyap1: (TS28, RNA in situ) PMID:16602821
- Adcyap1r1: (TS28, knock-in reporter) PMID:24194600
- Adgrb2: (TS28, RT-PCR)
- Adgre5: (TS28, RT-PCR)
- Adgrl1: (TS28, RNA in situ) PMID:16602821; (TS23, RNA in situ) PMID:16602821
- Adhfe1: (TS22, RNA in situ) PMID:14681479
- Adipor1: (TS28, RT-PCR)
- Adipor2: (TS28, RT-PCR)
- Adk (adenosine kinase): (TS28, immunohistochemistry) PMID:33863781; (TS28, RT-PCR)
- Adnp: (TS28, RNA in situ) PMID:16602821; (TS23, RNA in situ) PMID:16602821
- Adora1: (TS28, RT-PCR)
- Adora2a: (TS28, RT-PCR); (TS28, RNA in situ) PMID:16602821
- Adora2b: (TS23, RNA in situ) PMID:16602821; (TS28, RT-PCR); 1 more
- Adra1b: (TS28, RNA in situ) PMID:16602821
- Adra2a: (TS28, RNA in situ) PMID:16602821
- Adra2b: (TS28, RNA in situ) PMID:16602821
- Adra2c (adrenergic receptor, alpha 2c): (TS28, RNA in situ) PMID:16602821; (TS23, RNA in situ) PMID:16602821
- Adrb1: (TS28, RT-PCR)
- Adrb2: (TS28, RNA in situ) PMID:16602821; (TS23, RNA in situ) PMID:16602821
- Adrb3: (TS28, RNA in situ) PMID:16602821; (TS23, RNA in situ) PMID:16602821
- Adsl: (TS28, RNA in situ) PMID:16602821; (TS22, RNA in situ) PMID:14681479
- Aff2: (TS23, RNA in situ) PMID:16602821; (TS22, RNA in situ) PMID:14681479; 1 more
- Aff3: (TS22, RNA in situ) PMID:14681479; (TS28, RNA in situ) PMID:16602821
- Aff4: (TS22, RNA in situ) PMID:14681479
- Afg3l2: (TS27, RNA in situ) PMID:16033648
- Afmid: (TS22, RNA in situ) PMID:14681479
- Agap1: (TS23, RNA in situ) PMID:16602821; (TS28, RNA in situ) PMID:16602821
- Agbl1: (TS28, RNA in situ) PMID:16602821
- Ager: (TS28, RT-PCR)
- Aggf1: (TS27, RNA in situ) PMID:16033648
- Agk: (TS22, RNA in situ) PMID:14681479
- Ago2: (TS27, RNA in situ) PMID:16033648
- Ago3: (TS27, RNA in situ) PMID:16033648
- Ago4: (TS27, RNA in situ) PMID:16033648
- Agpat3: (TS22, RNA in situ) PMID:14681479
- Agpat5: (TS22, RNA in situ) PMID:14681479
- Agtpbp1: (TS23, RNA in situ) PMID:16602821; (TS28, RNA in situ) PMID:16602821
- Agtr1a: (TS28, RNA in situ) PMID:16602821; (TS23, RNA in situ) PMID:16602821
- Agtr2: (TS28, RNA in situ) PMID:16602821
- Ahctf1: (TS23, RNA in situ) PMID:21194568; (TS23, RNA in situ) PMID:16602821; 2 more
- Ahcy: (TS22, RNA in situ) PMID:14681479
- Ahcyl1: (TS22, RNA in situ) PMID:14681479
- Ahcyl2: (TS22, RNA in situ) PMID:14681479; (TS22, RNA in situ) PMID:34321999
- Ahr: (TS26, RNA in situ) PMID:21194568; (TS23, RNA in situ) PMID:8589437; 1 more
- AI593442: (TS22, RNA in situ) PMID:14681479
- AI606473: (TS22, RNA in situ) PMID:14681479
- Aif1: (TS28, immunohistochemistry) PMID:18366138
- Aifm2: (TS28, RNA in situ) PMID:16602821; (TS23, RNA in situ) PMID:16602821
- Ak2: (TS28, RT-PCR); (TS22, RNA in situ) PMID:14681479
- Ak3: (TS22, RNA in situ) PMID:14681479
- Ak4 (adenylate kinase 4): (TS23, RNA in situ) PMID:16602821; (TS28, RNA in situ) PMID:16602821; 1 more
- Akap1: (TS24, RNA in situ) PMID:9065479; (TS27, RNA in situ) PMID:16033648
- Akap10: (TS28, RNA in situ) PMID:16602821; (TS23, RNA in situ) PMID:16602821
- Akap12: (TS28, RNA in situ) PMID:16602821; (TS23, RNA in situ) PMID:16602821
- Akap6: (TS28, RNA in situ) PMID:16602821; (TS23, RNA in situ) PMID:16602821
- Akap8: (TS22, RNA in situ) PMID:14681479; (TS28, RNA in situ) PMID:16602821
- Akap8l: (TS23, RNA in situ) PMID:16602821; (TS28, RNA in situ) PMID:16602821
- Akap9: (TS28, RNA in situ) PMID:16602821; (TS23, RNA in situ) PMID:16602821
- Akna: (TS28, RNA in situ) PMID:16602821; (TS22, RNA in situ) PMID:14681479; 1 more
- Akr1a1: (TS22, RNA in situ) PMID:14681479
- Akr1b1: (TS22, RNA in situ) PMID:14681479
- Akt1 (Akt serine/threonine kinase 1): (TS28, RT-PCR); (TS23, RNA in situ) PMID:16602821; 1 more
- Akt2: (TS28, RNA in situ) PMID:16602821; (TS23, RNA in situ) PMID:16602821
- Akt3: (TS23, RNA in situ) PMID:16602821; (TS28, RNA in situ) PMID:16602821
- Alas2: (TS28, RT-PCR)
- Aldh1a3: (TS22, RNA in situ) PMID:14681479
- Aldh1l1: (TS22, RNA in situ) PMID:14681479
- Aldh6a1: (TS28, RNA in situ) PMID:16602821; (TS23, RNA in situ) PMID:16602821
- Aldh7a1: (TS28, RNA in situ) PMID:16602821; (TS23, RNA in situ) PMID:16602821; 1 more
- Aldoa (aldolase A, fructose-bisphosphate): (TS22, RNA in situ) PMID:14681479
- Aldoc: (TS22, RNA in situ) PMID:14681479; (TS28, RNA in situ) PMID:16602821
- Alg2: (TS22, RNA in situ) PMID:14681479
- Alk: (TS23, RNA in situ) PMID:37291945; (TS28, RNA in situ) PMID:16602821
- Alkal2: (TS23, RNA in situ) PMID:37291945
- Alms1: (TS28, RNA in situ) PMID:16602821; (TS23, RNA in situ) PMID:16602821
- Als2: (TS28, RNA in situ) PMID:16602821
- Alyref: (TS27, RNA in situ) PMID:16033648
- Alyref2: (TS27, RNA in situ) PMID:16033648
- Ambra1: (TS22, RT-PCR) PMID:22240590; (TS21, RT-PCR) PMID:22240590; 1 more
- Amd1: (TS22, RNA in situ) PMID:14681479
- Amd2: (TS22, RNA in situ) PMID:14681479
- Amigo1 (adhesion molecule with Ig like domain 1): (TS23, RNA in situ) PMID:16602821; (TS28, RNA in situ) PMID:16602821
- Amy1: (TS22, RNA in situ) PMID:14681479
- Angpt2: (TS23, RNA in situ) PMID:16602821; (TS28, RNA in situ) PMID:16602821
- Ank1: (TS28, RNA in situ) PMID:16602821
- Ank2: (TS23, RNA in situ) PMID:16602821; (TS28, RNA in situ) PMID:16602821
- Ankfy1: (TS27, northern) PMID:10092534; (TS28, northern) PMID:10092534
- Ankhd1: (TS23, RNA in situ) PMID:21194568; (TS27, RNA in situ) PMID:16033648
- Ankk1: (TS22, immunohistochemistry) PMID:19853839; (TS28, western) PMID:19853839
- Ankra2: (TS22, RNA in situ) PMID:34321999
- Ankrd54: (TS23, RNA in situ) PMID:16602821; (TS28, RNA in situ) PMID:16602821
- Ankrd6 (ankyrin repeat domain 6): (TS28, RNA in situ) PMID:12203740
- Ano1: (TS26, RNA in situ) PMID:19059364; (TS22, RNA in situ) PMID:14681479
- Ano3: (TS26, RNA in situ) PMID:19059364
- Ano6: (TS26, RNA in situ) PMID:19059364
- Anp32a (acidic nuclear phosphoprotein 32 family member A): (TS22, RNA in situ) PMID:14681479
- Anpep: (TS22, RNA in situ) PMID:14681479
- Anxa2 (annexin A2): (TS28, western) PMID:21518694
- Anxa5: (TS28, RNA in situ) PMID:16602821; (TS28, RT-PCR)
- Ap1m1: (TS28, RNA in situ) PMID:11591131
- Ap2b1: (TS28, RNA in situ) PMID:16602821; (TS22, RNA in situ) PMID:14681479; 1 more
- Ap2m1: (TS22, RNA in situ) PMID:14681479
- Ap3d1: (TS28, RNA in situ) PMID:16602821; (TS23, RNA in situ) PMID:16602821
- Ap4e1: (TS28, knock-in reporter) PMID:24194600
- Apba2: (TS22, RNA in situ) PMID:14681479
- Apbb1: (TS22, RNA in situ) PMID:14681479; (TS28, northern) PMID:8894693
- Apc: (TS28, RT-PCR); (TS28, RNA in situ) PMID:16602821; 1 more
- Aph1a: (TS28, RNA in situ) PMID:16602821; (TS23, RNA in situ) PMID:16602821
- Api5: (TS23, RNA in situ) PMID:16602821; (TS28, RNA in situ) PMID:16602821
- Aplnr: (TS23, RNA in situ) PMID:16602821; (TS28, RNA in situ) PMID:16602821
- Aplp1: (TS28, RNA in situ) PMID:16602821
- Apobec3: (TS22, RNA in situ) PMID:14681479
- Apoc2: (TS28, RNA in situ) PMID:16602821
- Apod: (TS28, RNA in situ) PMID:16602821; (TS23, RNA in situ) PMID:16602821
- Apoe: (TS28, western) PMID:21518694; (TS28, RNA in situ) PMID:16602821; 2 more
- App (amyloid beta precursor protein): (TS22, RNA in situ) PMID:14681479
- Aqp4: (TS28, RT-PCR)
- Arc (activity regulated cytoskeletal-associated protein): (TS23, RNA in situ) PMID:16602821; (TS28, RNA in situ) PMID:16602821
- Arf1 (ARF GTPase 1): (TS28, western) PMID:38227057
- Arf2: (TS28, western) PMID:38227057
- Arf3 (ARF GTPase 3): (TS28, western) PMID:38227057; (TS22, RNA in situ) PMID:14681479
- Arf6: (TS28, RNA in situ) PMID:16602821
- Arfgef3: (TS28, RNA in situ) PMID:16602821; (TS23, RNA in situ) PMID:16602821
- Arg1: (TS23, RNA in situ) PMID:16602821; (TS28, RT-PCR); 1 more
- Arg2: (TS22, RNA in situ) PMID:14681479
- Arglu1: (TS28, RT-PCR) PMID:30698747
- Arhgap11a: (TS22, RNA in situ) PMID:14681479
- Arhgap33: (TS28, RNA in situ) PMID:16777849
- Arhgap35: (TS28, western) PMID:11044403
- Arhgap44: (TS28, RNA in situ) PMID:16602821; (TS23, RNA in situ) PMID:16602821
- Arhgap5: (TS23, RNA in situ) PMID:16602821; (TS28, RNA in situ) PMID:16602821; 2 more
- Arhgef7: (TS28, RNA in situ) PMID:16602821; (TS23, RNA in situ) PMID:16602821
- Arhgef9: (TS28, RNA in situ) PMID:11168555
- Arid1a: (TS22, RNA in situ) PMID:14681479
- Arid1b: (TS22, RNA in situ) PMID:14681479
- Arid3b (AT-rich interaction domain 3B): (TS27, RNA in situ) PMID:15618518
- Arid5b: (TS26, RNA in situ) PMID:21194568
- Arl4c: (TS28, RNA in situ) PMID:16602821
- Arl6ip1: (TS23, RNA in situ) PMID:16602821; (TS28, RNA in situ) PMID:16602821
- Arnt: (TS27, RNA in situ) PMID:12502753; (TS25, RNA in situ) PMID:12502753; 1 more
- Arnt2: (TS27, RNA in situ) PMID:12502753; (TS23, RNA in situ) PMID:12502753; 1 more
- Arpc1a: (TS28, RNA in situ) PMID:16602821
- Arpc1b: (TS23, RNA in situ) PMID:16602821; (TS28, RNA in situ) PMID:16602821
- Arpp21: (TS23, RNA in situ) PMID:16602821; (TS28, RNA in situ) PMID:16602821
- Art1: (TS22, RNA in situ) PMID:14681479
- Artn: (TS28, RNA in situ) PMID:16602821
- Arvcf: (TS28, RT-PCR) PMID:14614146; (TS28, RNA in situ) PMID:16602821; 1 more
- Arx: (TS28, RT-PCR) PMID:29659809; (TS27, RT-PCR) PMID:31691806; 6 more
- Asah1: (TS23, RNA in situ) PMID:16602821; (TS28, RNA in situ) PMID:16602821
- Asb5: (TS23, RNA in situ) PMID:16602821; (TS28, RNA in situ) PMID:16602821
- Ascc1: (TS27, RNA in situ) PMID:16033648
- Ascl1: (TS22, RNA in situ) PMID:32857879; (TS28, RNA in situ) PMID:16602821; 1 more
- Asic1 (acid-sensing ion channel 1): (TS28, RNA in situ) PMID:9037075
- Asic2: (TS28, RNA in situ) PMID:9037075
- Asl: (TS22, RNA in situ) PMID:14681479
- Asns: (TS22, RNA in situ) PMID:14681479
- Aspa: (TS28, RNA in situ) PMID:16602821; (TS23, RNA in situ) PMID:16602821; 1 more
- Aspm: (TS23, RNA in situ) PMID:16602821; (TS28, RNA in situ) PMID:16602821
- Asrgl1: (TS22, RNA in situ) PMID:14681479
- Astn1: (TS23, RNA in situ) PMID:16602821; (TS28, RNA in situ) PMID:16602821
- Astn2: (TS28, RNA in situ) PMID:16602821; (TS28, RNA in situ) PMID:20573900
- Atcay: (TS28, RNA in situ) PMID:14556008
- Atf3: (TS28, RT-PCR)
- Atf5: (TS22, RNA in situ) PMID:14681479
- Atf6b: (TS22, RNA in situ) PMID:14681479
- Atf7: (TS23, RNA in situ) PMID:16602821; (TS28, RNA in situ) PMID:16602821
- Atf7ip: (TS23, RNA in situ) PMID:21194568
- Atg12: (TS28, RNA in situ) PMID:16602821; (TS23, RNA in situ) PMID:16602821
- Atg16l1: (TS28, RNA in situ) PMID:16602821; (TS23, RNA in situ) PMID:16602821
- Atg3: (TS28, RNA in situ) PMID:16602821; (TS23, RNA in situ) PMID:16602821
- Atg4b: (TS28, RNA in situ) PMID:16602821; (TS23, RNA in situ) PMID:16602821
- Atg4c: (TS23, RNA in situ) PMID:16602821; (TS28, RNA in situ) PMID:16602821
- Atg4d: (TS23, RNA in situ) PMID:16602821; (TS28, RNA in situ) PMID:16602821
- Atg5: (TS28, RNA in situ) PMID:16602821
- Atg7: (TS22, RT-PCR) PMID:22240590; (TS28, RNA in situ) PMID:16602821; 3 more
- Atg9b: (TS23, RT-PCR) PMID:29031735; (TS28, RT-PCR) PMID:29031735; 1 more
- Atic: (TS23, RNA in situ) PMID:16602821; (TS28, RNA in situ) PMID:16602821
- Atm: (TS23, RNA in situ) PMID:21194568; (TS28, RNA in situ) PMID:16602821; 1 more
- Atmin: (TS28, RNA in situ) PMID:16602821; (TS23, RNA in situ) PMID:16602821
- Atoh1: (TS28, RNA in situ) PMID:16602821
- Atp11a: (TS28, RNA in situ) PMID:16602821
- Atp13a2: (TS28, knock-in reporter) PMID:24194600
- Atp1a2: (TS23, RNA in situ) PMID:16602821; (TS28, RNA in situ) PMID:16602821; 1 more
- Atp1a3: (TS22, RNA in situ) PMID:14681479
- Atp1b1: (TS28, RNA in situ) PMID:16602821; (TS22, RNA in situ) PMID:14681479; 1 more
- Atp1b3: (TS28, RNA in situ) PMID:16602821
- Atp2b1: (TS22, RNA in situ) PMID:14681479
- Atp2b2: (TS22, RNA in situ) PMID:14681479; (TS21, RNA in situ) PMID:10434059
- Atp2b3: (TS22, RNA in situ) PMID:14681479
- Atp5f1a: (TS22, RNA in situ) PMID:14681479
- Atp5f1b (ATP synthase F1 subunit beta): (TS28, RNA in situ) PMID:16602821; (TS23, RNA in situ) PMID:16602821; 1 more
- Atp5f1c: (TS22, RNA in situ) PMID:14681479
- Atp5f1d: (TS22, RNA in situ) PMID:14681479
- Atp5if1: (TS23, RNA in situ) PMID:16602821; (TS28, RNA in situ) PMID:16602821
- Atp5mc3: (TS22, RNA in situ) PMID:14681479
- Atp5mf: (TS22, RNA in situ) PMID:14681479; (TS28, RNA in situ) PMID:16602821; 1 more
- Atp5mg: (TS22, RNA in situ) PMID:14681479
- Atp5pb: (TS22, RNA in situ) PMID:14681479
- Atp5pd: (TS22, RNA in situ) PMID:14681479
- Atp5pf: (TS22, RNA in situ) PMID:14681479
- Atp6ap1: (TS22, RNA in situ) PMID:14681479
- Atp6ap2: (TS22, RNA in situ) PMID:34321999
- Atp6v0a1: (TS22, RNA in situ) PMID:14681479
- Atp6v0b: (TS22, RNA in situ) PMID:14681479
- Atp6v0c (ATPase, H+ transporting, lysosomal V0 subunit C): (TS22, RNA in situ) PMID:14681479; (TS23, RNA in situ) PMID:16602821; 1 more
- Atp6v0d1: (TS22, RNA in situ) PMID:14681479; (TS28, RT-PCR)
- Atp6v0e2: (TS22, RNA in situ) PMID:14681479
- Atp6v1a (ATPase, H+ transporting, lysosomal V1 subunit A): (TS22, RNA in situ) PMID:14681479
- Atp6v1b1: (TS22, RNA in situ) PMID:14681479
- Atp6v1b2: (TS22, RNA in situ) PMID:14681479
- Atp6v1c1: (TS22, RNA in situ) PMID:14681479
- Atp6v1d: (TS22, RNA in situ) PMID:14681479
- Atp6v1e1: (TS22, RNA in situ) PMID:14681479
- Atp6v1f: (TS22, RNA in situ) PMID:14681479
- Atp6v1g1: (TS22, RNA in situ) PMID:14681479
- Atp6v1g2: (TS22, RNA in situ) PMID:14681479
- Atp6v1h: (TS22, RNA in situ) PMID:14681479
- Atp8a1: (TS22, RNA in situ) PMID:14681479; (TS28, RT-PCR)
- Atp9a: (TS23, RNA in situ) PMID:16602821; (TS28, RNA in situ) PMID:16602821
- Atp9b: (TS28, RNA in situ) PMID:11015572
- Atr: (TS28, RNA in situ) PMID:16602821
- Atrx: (TS27, RNA in situ) PMID:7874112
- Atxn10: (TS23, RNA in situ) PMID:16602821; (TS28, RNA in situ) PMID:16602821
- Aup1: (TS28, RNA in situ) PMID:16602821
- Aurkaip1: (TS22, RNA in situ) PMID:14681479
- Aurkb: (TS28, RT-PCR)
- Auts2 (autism susceptibility candidate 2): (TS22, RNA in situ) PMID:14681479
- Avp: (TS22, RNA in situ) PMID:17953485; (TS22, RNA in situ) PMID:14681479
- Avpr1a: (TS28, RNA in situ) PMID:16602821; (TS28, RT-PCR)
- Avpr1b (arginine vasopressin receptor 1B): (TS28, RNA in situ) PMID:16602821; (TS23, RNA in situ) PMID:16602821; 1 more
- Avpr2: (TS28, RNA in situ) PMID:16602821; (TS23, RNA in situ) PMID:16602821
- Axl: (TS28, RNA in situ) PMID:16602821; (TS28, RT-PCR)
- Azgp1 (alpha-2-glycoprotein 1, zinc): (TS28, RT-PCR)
- Azi2: (TS23, RNA in situ) PMID:16602821; (TS28, RNA in situ) PMID:16602821
- B3galnt1: (TS28, RT-PCR)
- B3galt2: (TS28, knock-in reporter); (TS28, RT-PCR); 1 more
- B3galt5: (TS28, RT-PCR)
- B3gat1: (TS22, RNA in situ) PMID:14681479
- B3gat3: (TS22, RNA in situ) PMID:14681479
- B3gnt2: (TS28, RT-PCR)
- B3gnt3: (TS28, RT-PCR); (TS22, RNA in situ) PMID:14681479
- B4galnt1: (TS22, RNA in situ) PMID:14681479
- B4galt2: (TS22, RNA in situ) PMID:14681479
- B4galt3: (TS22, RNA in situ) PMID:14681479
- B4galt6: (TS22, RNA in situ) PMID:14681479
- B4gat1: (TS22, RNA in situ) PMID:14681479
- Baalc: (TS28, RNA in situ) PMID:16602821
- Babam2: (TS28, RNA in situ) PMID:16602821
- Bach1: (TS22, RNA in situ) PMID:14681479
- Bad: (TS28, RT-PCR)
- Bag1: (TS28, RT-PCR)
- Bahcc1: (TS23, RNA in situ) PMID:16602821; (TS28, RNA in situ) PMID:16602821
- Baiap2: (TS28, RNA in situ) PMID:16602821
- Bak1: (TS28, RT-PCR); (TS28, RNase protection) PMID:11278671
- Bambi: (TS22, RNA in situ) PMID:14681479
- Barhl2: (TS22, RNA in situ) PMID:14681479
- Barx1 (BarH-like homeobox 1): (TS27, RNA in situ) PMID:15618518
- Bax: (TS28, RT-PCR); (TS28, RNA in situ) PMID:16602821
- Baz1b: (TS28, RNA in situ) PMID:16602821; (TS23, RNA in situ) PMID:16602821
- Baz2a: (TS27, RNA in situ) PMID:15618518; (TS23, RNA in situ) PMID:16602821; 1 more
- Baz2b: (TS27, RNA in situ) PMID:15618518
- Bbc3: (TS28, RNA in situ) PMID:16602821
- Bbs1: (TS28, RNA in situ) PMID:16602821
- Bbs2: (TS28, RNA in situ) PMID:16602821
- Bbs4: (TS28, RNA in situ) PMID:16602821; (TS23, RNA in situ) PMID:16602821
- Bbs7: (TS28, RNA in situ) PMID:16602821; (TS23, RNA in situ) PMID:16602821
- Bbx: (TS27, RNA in situ) PMID:15618518
- BC005537 (cDNA sequence BC005537): (TS23, RNA in situ) PMID:16602821; (TS28, RNA in situ) PMID:16602821
- BC005685: (TS27, RNA in situ) PMID:16033648
- BC006965: (TS28, RNA in situ) PMID:16602821; (TS23, RNA in situ) PMID:16602821
- BC031181: (TS28, RNA in situ) PMID:16602821; (TS23, RNA in situ) PMID:16602821
- Bcan: (TS22, RNA in situ) PMID:14681479; (TS22, RNA in situ) PMID:17953485
- Bcar1: (TS28, RT-PCR); (TS28, RNA in situ) PMID:16687575
- Bcas2: (TS28, RNA in situ) PMID:16602821; (TS23, RNA in situ) PMID:16602821
- Bcat1: (TS22, RNA in situ) PMID:14681479
- Bcat2: (TS22, RNA in situ) PMID:14681479
- Bckdhb: (TS22, RNA in situ) PMID:14681479
- Bcl10: (TS23, RNA in situ) PMID:16602821; (TS28, RNA in situ) PMID:16602821
- Bcl11a (BCL11 transcription factor A): (TS22, RNA in situ) PMID:15465497; (TS28, knock-in reporter) PMID:27453576; 1 more
- Bcl11b: (TS23, RNA in situ) PMID:16602821; (TS22, RNA in situ) PMID:15465497; 3 more
- Bcl2: (TS28, RT-PCR)
- Bcl2l1: (TS28, RT-PCR)
- Bcl2l2: (TS28, RNA in situ) PMID:16602821
- Bcl6: (TS28, RT-PCR); (TS28, RNA in situ) PMID:16602821
- Bclaf1: (TS23, RNA in situ) PMID:16602821; (TS23, RNA in situ) PMID:21194568; 1 more
- Bclaf3: (TS23, RNA in situ) PMID:16602821; (TS28, RNA in situ) PMID:16602821
- Bco1: (TS22, RNA in situ) PMID:14681479
- Bcr: (TS28, RT-PCR) PMID:14614146
- Bdh1: (TS22, RNA in situ) PMID:14681479
- Bdkrb1: (TS28, RT-PCR)
- Bdnf: (TS28, RNA in situ) PMID:16602821; (TS22, RNA in situ) PMID:14681479; 1 more
- Bdp1: (TS22, RNA in situ) PMID:14681479
- Becn1: (TS28, RNA in situ) PMID:16602821; (TS23, RT-PCR) PMID:22240590; 2 more
- Bex2: (TS24, RNA in situ) PMID:32857879
- Bhlhe22 (basic helix-loop-helix family, member e22): (TS23, RNA in situ) PMID:16602821; (TS22, RNA in situ) PMID:14681479; 1 more
- Bicc1: (TS28, RNA in situ) PMID:16602821; (TS27, RNA in situ) PMID:16033648
- Bicd2 (BICD cargo adaptor 2): (TS23, RNA in situ) PMID:16602821; (TS28, RNA in situ) PMID:16602821
- Bicral: (TS22, RNA in situ) PMID:14681479
- Bid: (TS28, RT-PCR)
- Bin1: (TS28, RNA in situ) PMID:16602821; (TS23, RNA in situ) PMID:16602821
- Birc5 (baculoviral IAP repeat-containing 5): (TS22, RNA in situ) PMID:14681479
- Blk: (TS23, RNA in situ) PMID:16602821; (TS28, RNA in situ) PMID:16602821
- Bmal1: (TS28, western) PMID:41501308
- Bmi1: (TS26, RNA in situ) PMID:16786585; (TS28, RNA in situ) PMID:16602821; 2 more
- Bmp1: (TS28, RNA in situ) PMID:16602821; (TS23, RNA in situ) PMID:16602821
- Bmp15: (TS28, RNA in situ) PMID:16602821
- Bmp2: (TS28, RNA in situ) PMID:16602821
- Bmp3: (TS28, RNA in situ) PMID:16602821
- Bmp4 (bone morphogenetic protein 4): (TS23, RNA in situ) PMID:16602821; (TS28, RNA in situ) PMID:16602821; 1 more
- Bmp6: (TS28, RNA in situ) PMID:15226823; (TS28, RNA in situ) PMID:16602821; 1 more
- Bmp7: (TS23, RNA in situ) PMID:16602821; (TS28, RNA in situ) PMID:16602821
- Bmp8a: (TS28, RT-PCR)
- Bmpr1a: (TS21, RNA in situ) PMID:21194568; (TS28, RNA in situ) PMID:16602821; 2 more
- Bmpr1b: (TS21, RNA in situ) PMID:21194568; (TS23, RNA in situ) PMID:16602821; 2 more
- Bmpr2 (bone morphogenetic protein receptor type 2): (TS23, RNA in situ) PMID:16602821; (TS28, RNA in situ) PMID:16602821
- Bmx: (TS23, RNA in situ) PMID:16602821; (TS28, RNA in situ) PMID:16602821
- Bmyc: (TS23, RNA in situ) PMID:16602821; (TS28, RNA in situ) PMID:16602821
- Bnip3 (BCL2/adenovirus E1B interacting protein 3): (TS28, RNA in situ) PMID:16602821
- Bnip3l: (TS22, RNA in situ) PMID:14681479; (TS23, RNA in situ) PMID:16602821; 1 more
- Boc: (TS22, RT-PCR) PMID:18799682; (TS23, RNA in situ) PMID:16602821; 1 more
- Bok: (TS23, RNA in situ) PMID:16602821; (TS28, RNA in situ) PMID:16602821
- Boll: (TS27, RNA in situ) PMID:16033648
- Bpifa2: (TS28, RNA in situ) PMID:16602821; (TS23, RNA in situ) PMID:16602821
- Bptf: (TS28, RNA in situ) PMID:16602821; (TS23, RNA in situ) PMID:16602821
- Braf: (TS28, RT-PCR)
- Brap: (TS23, RNA in situ) PMID:16602821; (TS28, RNA in situ) PMID:16602821
- Brca1: (TS28, RT-PCR); (TS22, RNA in situ) PMID:14681479
- Brca2: (TS28, RT-PCR)
- Brd2: (TS27, RNA in situ) PMID:15618518
- Brd4: (TS27, RNA in situ) PMID:15618518
- Brd7: (TS28, RNA in situ) PMID:16602821; (TS23, RNA in situ) PMID:16602821
- Brdt (bromodomain, testis-specific): (TS28, RNA in situ) PMID:16602821
- Brpf1: (TS27, RNA in situ) PMID:15618518; (TS28, knock-in reporter) PMID:24646517
- Brwd1: (TS22, RNA in situ) PMID:14681479
- Bsg: (TS28, northern) PMID:9572580
- Bsn: (TS28, RNA in situ) PMID:16602821; (TS28, RNA in situ) PMID:15226823
- Btbd17: (TS28, RNA in situ) PMID:16602821; (TS23, RNA in situ) PMID:16602821
- Btbd8: (TS23, RNA in situ) PMID:16602821; (TS28, western) PMID:29262337; 2 more
- Btf3: (TS22, RNA in situ) PMID:14681479
- Btf3l4: (TS22, RNA in situ) PMID:14681479
- Btg1: (TS28, RNA in situ) PMID:16602821
- Btg3: (TS28, RNA in situ) PMID:16602821; (TS22, RNA in situ) PMID:14681479
- Btg4: (TS28, RNA in situ) PMID:16602821
- Bub1: (TS22, RNA in situ) PMID:14681479
- Bub1b: (TS22, RNA in situ) PMID:14681479
- C030029H13Rik: (TS28, RNA in situ) PMID:16901643
- C130023C23Rik: (TS28, RNA in situ) PMID:16602821; (TS23, RNA in situ) PMID:16602821
- C130051G18Rik: (TS28, RNA in situ) PMID:16602821
- C130057M05Rik: (TS23, RNA in situ) PMID:16602821; (TS28, RNA in situ) PMID:16602821
- C1ql1: (TS28, RNA in situ) PMID:20525073; (TS28, RT-PCR) PMID:20525073
- C1ql2: (TS28, RT-PCR) PMID:20525073
- C1ql3: (TS28, RT-PCR) PMID:20525073
- Ca10: (TS22, RNA in situ) PMID:14681479
- Ca11 (carbonic anhydrase 11): (TS22, RNA in situ) PMID:14681479; (TS22, RNA in situ) PMID:34321999; 1 more
- Ca12: (TS28, RNA in situ) PMID:16602821; (TS22, RNA in situ) PMID:14681479
- Ca15: (TS22, RNA in situ) PMID:14681479
- Ca2: (TS22, RNA in situ) PMID:14681479
- Ca8: (TS22, RNA in situ) PMID:14681479; (TS28, RNA in situ) PMID:16602821
- Cab39l: (TS28, RNA in situ) PMID:16602821; (TS23, RNA in situ) PMID:16602821
